TG(24:0/20:4(8Z,11Z,14Z,17Z)/18:4(6Z,9Z,12Z,15Z))
Homo sapiens, Harmonizome dataset HMDB Metabolites of Enzymes

Link: http://www.hmdb.ca/metabolites/HMDB47623
Set type: metabolite
Association: protein-metabolite associations by manual literature curation
Measurement: association by literature curation

Genes (34):
- APOA1 (apolipoprotein A1)
- APOA4 (apolipoprotein A4)
- APOA5 (apolipoprotein A5)
- APOB (apolipoprotein B)
- APOC3 (apolipoprotein C3)
- APOE (apolipoprotein E)
- CD36 (CD36 molecule (CD36 blood group))
- CEL (carboxyl ester lipase)
- CES1 (carboxylesterase 1)
- CETP (cholesteryl ester transfer protein)
- CPT1A (carnitine palmitoyltransferase 1A)
- CPT1B (carnitine palmitoyltransferase 1B)
- CPT2 (carnitine palmitoyltransferase 2)
- DGAT1 (diacylglycerol O-acyltransferase 1)
- DGAT2 (diacylglycerol O-acyltransferase 2)
- LIPA (lipase A, lysosomal acid type)
- LIPC (lipase C, hepatic type)
- LIPE (lipase E, hormone sensitive type)
- LIPF (lipase F, gastric type)
- LIPG (lipase G, endothelial type)
- LPL (lipoprotein lipase)
- MGLL (monoglyceride lipase)
- MOGAT1 (monoacylglycerol O-acyltransferase 1)
- MOGAT2 (monoacylglycerol O-acyltransferase 2)
- MOGAT3 (monoacylglycerol O-acyltransferase 3)
- MTTP (microsomal triglyceride transfer protein)
- P4HB (prolyl 4-hydroxylase subunit beta)
- PLB1 (phospholipase B1)
- PNLIP (pancreatic lipase)
- PNLIPRP1 (pancreatic lipase related protein 1)
- PNLIPRP2 (pancreatic lipase related protein 2 (gene/pseudogene))
- PNPLA3 (patatin like domain 3, 1-acylglycerol-3-phosphate O-acyltransferase)
- PNPLA4 (patatin like domain 4, phospholipase and triacylglycerol lipase)
- SLC27A1 (solute carrier family 27 member 1)
